Organism: Macaca mulatta
Source: Gene Ontology annotations
Aspect: molecular function
Evidence codes: IBA biological aspect of ancestor; IEA electronic annotation

Genes annotated directly (2):
- HDDC2 (HD domain containing 2): enables, IBA; IEA
- NT5E (5'-nucleotidase ecto): enables, IEA

GO term: 5'-deoxynucleotidase activity
Catalysis of the reaction: a 2'-deoxyribonucleoside 5'-phosphate + H2O = a 2'-deoxyribonucleoside + phosphate.
Identifier: GO:0002953
Parent terms: is a 5'-nucleotidase activity
